# N-terminal acetyltransferase b complex (NATB)

Organism: Drosophila melanogaster
Source: FlyBase gene groups

Members (2):
- psidin (phagocyte signaling impaired)
- Naa20A (N(alpha)-acetyltransferase 20 A)

Identifier: FBgg0000648
Parent terms: subgroup of N-terminal acetyltransferase complexes (NAT-CPX)
